Organism: Homo sapiens
Source: GenCC gene-disease validity submissions

Genes (1):
- ACVR2B (activin A receptor type 2B): limited (autosomal dominant, Ambry Genetics); strong (autosomal dominant, Labcorp Genetics (formerly Invitae)) PMID:9916847 PMID:21864452; limited (autosomal dominant, G2P); limited (autosomal dominant, PanelApp Australia) PMID:9916847 PMID:21864452

Disease: heterotaxy, visceral, 4, autosomal
Identifier: MONDO:0013403
